nucleoside phosphate catabolic process
Rattus norvegicus, Gene Ontology annotations

The chemical reactions and pathways resulting in the breakdown of a nucleoside phosphate.

Identifier: GO:1901292
Synonyms: nucleoside phosphate breakdown; nucleoside phosphate catabolism; nucleoside phosphate degradation
Parent terms: is a nucleoside phosphate metabolic process; is a nucleobase-containing compound catabolic process; is a organophosphate catabolic process
Child terms with annotated genes: nucleoside monophosphate catabolic process (24); nucleoside diphosphate catabolic process (79); purine nucleoside triphosphate catabolic process (5); pyrimidine nucleoside triphosphate catabolic process (3); nucleotide catabolic process (131); ribonucleoside triphosphate catabolic process (6); coenzyme A catabolic process (4); fatty-acyl-CoA catabolic process (10); acetyl-CoA catabolic process (4); succinyl-CoA catabolic process (3); malonyl-CoA catabolic process (4)
Aspect: biological process
Evidence codes: ISO sequence orthology

Genes annotated directly (1):
- Nudt15 (nudix hydrolase 15): involved in, ISO

Further genes annotated to more specific terms (149):
AABR07028748.1, AABR07071101.1, Abcd1, AC110981.1, Acat1, Acot2, Acot7, Ada, Adpgk, Aldoa, Aldoart2, Aldob, Aldoc, Ampd3, Aox1, Art2b, Bcl2l13, Bpgm, Cda, Ces1f, Cesl1, Cnp, Col6a1, Dctpp1, Dnph1,
Dpyd, Dpys, Dut, Eno1, Eno2, Eno3, Eno4, Enpp1, ENSRNOG00000063421, ENSRNOG00000066746, Entpd1, Entpd2, Entpd3, Entpd4, Entpd5, Entpd6, Entpd7, Entpd8, Fabp1, Fhit, Fitm2, Fkrp, Foxk1, Foxk2, Galk1,
Galt, Gapdh, Gapdhl10, Gapdhl2, Gapdhl3, Gapdhs, Gck, Gda, Gnat1, Gpi, Hddc2, Hint1, Hint1l2, Hk1, Hk2, Hk3, Hkdc1, Hprt1, Hspa12a, Itpa, Lipa, LOC108352348, LOC120096209, LOC120101714, LOC134480667,
LOC134480898, LOC134481589, LOC134483923, LOC134484128, LOC246267, Mfsd8, Mir100hgl, Mlycd, Mmut, Mttp, Nme1, Nnmt, Nt5c, Nt5c1a, Nt5c1b, Nt5c2, Nt5c3a, Nt5e, Nt5m, Nudt11, Nudt12, Nudt16, Nudt17, Nudt18, Nudt19,
Nudt3, Nudt4, Nudt5, Nudt7, Nudt8, Nudt9, Parp14, Pde10a, Pde1a, Pde2a, Pde4a, Pde4b, Pde4c, Pde4d, Pde5a, Pde7a, Pde8b, Pde9a, Pfkfb1, Pfkfb2, Pfkfb3, Pfkfb4, Pfkl, Pfkm, Pfkp,
Pgam1, Pgam2, Pgk1, Pgk1l1, Pgk2, Pklr, Pkm, Pkml1, Pnp, Samhd1, Sarm1, Tpi1, Tpi1l1, Tpi1l2, Tymp, Ucp2, Upb1, Upp1, Upp2, Urad, Urah, Vcp, Vnn1, Xdh
